GO term: glutamate-cysteine ligase catalytic subunit binding
Species: Xenopus tropicalis
Database: Gene Ontology annotations
Description: Binding to the catalytic subunit of glutamate-cysteine ligase.
Identifier: GO:0035226
Parent terms: is a enzyme binding
Aspect: molecular function
Evidence codes: IBA biological aspect of ancestor; IEA electronic annotation

Genes annotated directly (1):
- gclm (glutamate-cysteine ligase, modifier subunit): enables, IEA; IBA
